Organism: Bos taurus
Source: Gene Ontology annotations
Aspect: molecular function
Evidence codes: IBA biological aspect of ancestor

Genes annotated directly: enables, IBA (9):
A0A3Q1LY11 BOSTAUV1R414 F1N7L2 A0A3Q1MD42 LOC112442216 BOSTAUV1R416 F1N263 A0A3Q1NEE9 F1MT34

GO term: pheromone binding
Binding to a pheromone, a substance, or characteristic mixture of substances, that is secreted and released by an organism and detected by a second organism of the same or a closely related species, in which it causes a specific reaction, such as a definite behavioral reaction or a developmental process.
Identifier: GO:0005550
Parent terms: is a odorant binding
